microRNA set: biliary Atresia
Species: Mus musculus
Database: miEAA, MNDR mature

microRNAs (3):
mmu-miR-29c-3p, mmu-miR-155-5p, mmu-miR-129-5p
